Organism: Drosophila melanogaster
Source: FlyEnrichr library GO Molecular Function 2018
Set type: genes annotated to a Gene Ontology molecular function

Genes (78):
Acer Ance Ance-2 Ance-3 Ance-4 Ance-5 aph-1 CG10477 CG11396 CG13423 CG1440 CG2528 CG5355 CG6462 CG9631 CG9649 ClpX CSN5 CtsK2 Dredd Dronc ea eIF3h gd Jon25Bi
Jon25Biii Jon65Aiii Jon66Ci Jon99Ci Jon99Fii Lon Mmp2 MP1 Nct ndl Nep1 Nep2 Nep3 Nep4 Nep5 Prosalpha1 Prosalpha2 Prosalpha3 Prosalpha3T Prosalpha4 Prosalpha4T1 Prosalpha4T2 Prosalpha5 Prosalpha6 Prosalpha6T
Prosalpha7 Prosbeta1 Prosbeta2 Prosbeta2R1 Prosbeta2R2 Prosbeta3 Prosbeta4 Prosbeta4R1 Prosbeta4R2 Prosbeta5 Prosbeta5R1 Prosbeta5R2 Prosbeta6 Prosbeta7 Psn rho-4 rho-7 Rpn1 Rpn11 Rpn2 Semp1 Ser7 Ser8 snk SPE
Spg7 Tasp1 TppII

Gene set: peptidase activity, acting on L-amino acid peptides (GO:0070011)
